GIT1 (Homo sapiens): relations recorded in MSigDB transcription factor motif sets

GIT1 has its expression controlled by BACH1; CUX1; EBF2; EGR1; EGR4; ETS2; FOXO4; JUN; LEF1; MAX; MEF2A; MYC; MYCN; MYOD1; SMAD3; TBP; TCF3; ZIC1.